GOMF_HYDROPEROXY_ICOSATETRAENOATE_DEHYDRATASE_ACTIVITY
Mus musculus, MSigDB 2026.2.Mm, GO molecular function

hydroperoxy icosatetraenoate dehydratase activity

Exact source: GO:0106256

Members (8):
- Alox15 (arachidonate 15-lipoxygenase)
- Aloxe3 (arachidonate lipoxygenase 3)
- Cyp1a1 (cytochrome P450, family 1, subfamily a, polypeptide 1)
- Cyp1a2 (cytochrome P450, family 1, subfamily a, polypeptide 2)
- Cyp1b1 (cytochrome P450, family 1, subfamily b, polypeptide 1)
- Cyp2s1 (cytochrome P450, family 2, subfamily s, polypeptide 1)
- Ptgis (prostaglandin I2 (prostacyclin) synthase)
- Tbxas1 (thromboxane A synthase 1, platelet)
